Organism: Homo sapiens
Source: ChEA3 tissue library, cervix
Content: genes co-expressed with the factor in samples of this tissue

Co-expressed genes (300):
CPNE7, SIK1, OSBP2, MED12, COL4A6, SIN3B, SLC19A1, ULK1, ARAF, CAP2P1, EVPLL, FOLR1, TMEM221, ASPDH, NTS, TFR2, SETD1B, RNF216, SYDE1, RP11-277P12.6, DHX37, APEX2, C1orf226, SETD1A, SYVN1,
C13orf42, PHKA1, ACTMAP, KLRK1, PDE2A, STC2, FOXF2, TMPRSS3, DEPDC7, SLC27A3, KLRC3, UROC1, RCOR2, KCNK15, PPP1R26, SLC16A8, BANF1P2, CCDC120, TEKTIP1, RHOT1P1, KIAA0319, NUS1P1, CCN5, IGHMBP2, MFSD12,
MED14, ARRDC2, MYC, NCOA6, MAFK, MN1, CDAN1, GRB10, AC018641.7, FOXC1, ABCG1, EGLN3, CTD-2318O12.1, INPPL1, DND1P1, IRGC, PHF8, CA9, KAT2A, RPS28P7, CYP2W1, PPP1R3G, WASH7P, EEFSEC, ILF3,
SRCAP, RP11-565P22.6, KIF21B, KLK1, AL109927.1, PAQR5, TCOF1, NXPE2, LRP5, HLA-U, MYO1G, ATXN2L, FXYD4, MISP, MT4, RHPN2, NOL3, RBM10, PRSS21, SEZ6L2, WIZ, ZNF395, MYO1E, SLC9A3, CLU,
ITPR3, GARIN5A, UBQLN2, SLC6A8, ANKRD63, GNMT, USP42, CDK16, OTUD5, TAF4, SOX13, SLC8B1, PHF12, GUSB, RASGEF1C, MCRIP2P1, FA2H, PRKAR1B, CFB, ALX1, SF1, SRMS, CPSF7, PSCA, LOXL2,
HCG4B, AC005943.2, RUSF1, ZBTB12, NFATC2IP, GPRC5A, CHERP, ADGRE5, ARID3C, HHLA1, SSTR5, TM4SF1, EIF3B, PRICKLE3, GTPBP3, PLP2, PTPRR, PLEKHA6, POM121, C11orf24, MATK, TMEM164, SERPINF2, RP11-551L14.7, PGLS,
AC004057.1, AGPAT2, TMEM45B, CCDC187, KCTD15, MEGF6, HOXC10, PNCK, ZNF609, CGA, OPTC, GDA, FHL3, SBK3, NAT10, UBASH3A, NOXA1, SLC27A2, CRTC1, LDLRAD3, HMG20B, GAA, BMP6, LRRK1, RPRML,
ANKRD33B, KCNAB2, CA5BP1, CACNG6, KLRC4, UBQLN4, UTP25, CSPG5, PRSS41, CNNM2, RP11-22B23.2, C8orf58, SLCO4A1, MRM1, E2F1, ZNF592, NLE1, MSLN, POM121C, MRGPRD, KDM3A, STAT5B, PAXIP1, KRT10, TUBGCP4,
ENO2, NKAIN4, ADARB1, AKAP8, IZUMO4, ALDOA, DNMT1, PIGT, WFDC10B, KIAA1549, AC234582.2, SCNN1D, TPSP2, FAHD2P1, B4GALT7, PTPRH, TRIM29, RPAP1, TBC1D3L, CHAF1A, ANKRD34A, SMC1A, GIT1, NPEPL1, APOC3,
LTBP4, PLCD3, ANKRD30A, BAIAP3, ZNF672, XXBAC-BPG170G13.31, TJAP1, SPPL2B, ENTR1, ZFYVE19, GRIPAP1, UCKL1, ADAMTS7P3, NUP214, RP5-1087E8.2, IGLJCOR18, PODXL, THOP1, CC2D1A, POLR3E, FKBP11, NCKIPSD, SPINDOC, JPH3, RNF208,
CPNE9, INTS4P2, FLNB, ELK1, RP11-242D8.3, RNF44, SYTL4, CREB3L3, ACTR3B, RFX7, RP11-5A19.5, KLRC2, CALB1, SLC38A5, SAMD1, CSGALNACT1, EEF2, LUZP6, ABCC3, AC234582.1, PPRC1, RPS4XP3, MCM2, FBRSL1, PRR14,
DPY19L2P5, MNT, TERT, ZDHHC9, UHRF1, GAGE2E, KCND1, LMTK1, RAVER1, EDC4, FCHO1, XPO6, FARSA, FZD10, ODAM, CCDC86, EPS8L3, STAT5A, POLD1, RPS2P5, TCF3, ADSS1, C1QL1, SMARCA4, RP11-396M11.1

Transcription factor: SIM2 (SIM bHLH transcription factor 2)
